retinol O-fatty-acyltransferase activity
Mus musculus, Gene Ontology annotations

Catalysis of the reaction: acyl-CoA + retinol = CoA + retinyl ester.

Identifier: GO:0050252
Parent terms: is a acyltransferase activity, transferring groups other than amino-acyl groups
Aspect: molecular function
Evidence codes: EXP inferred from experiment; IBA biological aspect of ancestor; IDA direct assay; IEA electronic annotation; IMP mutant phenotype; ISO sequence orthology

Genes annotated directly (3):
- Awat2 (acyl-CoA wax alcohol acyltransferase 2): enables, IDA PMID:28096191; IEA; IBA; ISO
- Dgat1 (diacylglycerol O-acyltransferase 1): enables, IMP (part of retinoid metabolic process) PMID:18348983; EXP PMID:19028692; EXP PMID:20876538; IEA; 1 more
- Dgat2 (diacylglycerol O-acyltransferase 2): enables, IEA; ISO
